negative regulation of Golgi to plasma membrane protein transport
Candidozyma auris, Gene Ontology annotations

Any process that stops, prevents, or reduces the frequency, rate or extent of the transport of proteins from the Golgi to the plasma membrane.

Identifier: GO:0042997
Synonyms: down regulation of Golgi to plasma membrane protein transport; down-regulation of Golgi to plasma membrane protein transport; downregulation of Golgi to plasma membrane protein transport
Parent terms: is a regulation of Golgi to plasma membrane protein transport; is a negative regulation of protein transport; is a negative regulation of protein localization to plasma membrane
Regulates: negatively regulates Golgi to plasma membrane protein transport
Aspect: biological process
Evidence codes: IEA electronic annotation

Genes annotated directly (1):
- B9J08_005071: acts upstream of or within, IEA
